# hsa-miR-219a-2-3p

Organism: Homo sapiens
Source: DIANA-TarBase v9

Targets supported by HITS-CLIP (455):
HOMER1, MAST3, CACNA1A, PTPA, SNCB, COPB1, EP300, SRM, FMR1, MAEA, GUCY1B1, EPHA3, RBM23, S100A1, KIF2A, GIT2, TBK1, CELSR3, CADPS, WDR17, ARMC9, GJA1, GCC2, SBNO1, NUFIP2,
RPRD2, ABCC5, JPH4, SPTAN1, YARS1, PANX2, OGFOD1, LRP12, COPA, USP3, MYCBP2, MED15, PURA, BABAM1, RORA, MLLT1, RNF10, TCF12, WDR48, KCNJ3, SLC5A3, CCDC6, PTPRO, NRBP1, SPAG16,
CDKN1A, MAGI2, LRRN3, SCN2B, CREBBP, HCN1, GPR161, RC3H1, DGLUCY, PPP1R2, UBR2, FCHO2, PCDHA10, DISP1, SUPT6H, EXPH5, MTMR1, SYTL2, FAM76B, ATRX, DNAJC2, SMCHD1, DOCK4, SPINDOC, AMOT,
TAOK1, PTBP2, SPECC1L, SUGP2, MADD, MAMDC2, LOC128125822, BNIP3L, USP48, PTPN3, ZYX, NOLC1, MON2, EPRS1, CREB1, LIN54, MAN2B1, TMEM108, PCDHA3, AP3S2, ATOSB, RHOBTB2, ITGA1, TUBG1, ZC3H13,
PTPRA, FOCAD, BDP1, NYNRIN, KCNT2, CCAR1, UNC13C, GAS7, UBASH3B, PTPRT, PCNX1, ENC1, FBXL4, ZFHX3, UBA1, PSMC3, ARFGEF3, SMG1, PCDHA9, GLMN, GSPT1, TRAM1L1, KIF21A, SRBD1, USP8,
FBH1, CCDC85A, PLRG1, ZCCHC2, PTPRD, HYCC2, ARK2N, ALS2, SALL1, CAPN7, CLK1, PEX5L, SIRAL1, CDK19, GRM5, CYLD, OSBPL8, VPS13C, FBXO33, MAP6, DNAJC6, ANKAR, SLC7A2, ENSG00000258461, ZMYM6,
SNX13, ENSG00000267022, RPL11, ACTR3, IFT52, COX7A2, SNX14, ARHGEF6, CLTC, AFF4, ZFR, MYH11, ING1, CAND1, IQSEC1, AK5, NOVA2, KHDRBS2, SIAH1, EPHA6, ANKRD12, SGPP1, TRHDE, NRBP2, PCDHA7,
GRIA2, KMT2A, MAPK1, ARMC8, HADHB, CLSTN1, PRDM15, MAT2A, ESCO1, DENND1A, OLFM3, GRIA4, ENSG00000271741, DOP1A, PCDHA2, SESN3, JAM2, KRAS, BRWD1, TFPI, CPM, FBN1, STAG1, EMC3, MIGA1,
TNPO1, NUMA1, KIAA0232, PLK2, EPC2, ABHD2, DDX18, HUWE1, BTD, UTRN, TASOR, FMC1-LUC7L2, ITGB1BP1, CTNND2, LRRC7, UBR5, RAB14, ADAR, TMC7, H2AC7, CRKL, SLC2A12, TRIM9, ADGRL2, PDZD2,
IPO5, BHLHE22, TBPL1, ARMCX5-GPRASP2, SCN8A, DOCK9, ZFAND6, ROBO1, NAPA, PCDHA5, PPM1A, OGA, EPS15, DISP2, PSME3IP1, GALNT17, PCDHA8, PDGFRA, ZMIZ1, SESTD1, RHOA, ZBTB39, DSCAM, MT-CYB, GPBP1L1,
ATP6V1H, PPP4C, FANCI, TCOF1, HNRNPUL2-BSCL2, DCUN1D4, OPRK1, ENSG00000290263, WIPI2, LANCL3, ANKIB1, BTBD8, GYG1, UBE2N, SNX2, DMD, ATP6V1A, MBD2, HNRNPR, EWSR1, SLC4A1AP, POGLUT2, YEATS2, SLC30A1, CNKSR2,
LRP1B, SYT1, MEF2C, RTCB, PHIP, UNC80, ARID5B, PIK3R1, LARP1B, ATP2C1, MFAP1, USP2, VPS54, PLPPR1, PCDHA4, STAT4, EPB41L5, RICTOR, SGCZ, BLTP1, NDST3, ALPK1, NTNG2, SEMA6A, YY1,
SUOX, UNC13A, SYNJ1, TRPC5, CBX5, TARBP1, CNOT1, STXBP5L, RPH3A, ECHS1, PCDHA1, ENSG00000269307, PCDHA13, LMBRD2, MAP1B, DMWD, HS3ST2, RAB33B, UBE2E1, TRAPPC9, DDX56, PTCHD1, NR3C2, POU2F1, PCM1,
SLIT2, SYPL1, GMEB1, DCX, SCN2A, PCDHA11, CEP350, KMT2C, GPRASP3, TMEM47, ATR, MTMR10, CAT, PHF21A, EMSY, FILIP1, DGKH, MYO1C, ROBO2, DGKD, TRAF6, GRAMD2B, ADGRV1, PDS5B, NUP160,
ENSG00000282988, ANKRD17, RBM33, MAGED1, SRSF1, NBL1, ACACA, BMP2K, FBXO11, ZNF462, TRIP12, ZFYVE1, ENSG00000285827, MYOF, CASK, STX4, EIF2S2, STK39, WDR11, NTMT1, ZNF223, PSME4, FARSB, RAPGEF6, EBAG9,
CNOT6, NALCN, RPS6KC1, LIG4, NCOR1, PTPRF, TRIM28, ALCAM, COMMD9, PCDHA12, BRINP1, ARID2, MARF1, SEMA4A, CAPN3, SPIN1, LUC7L2, TLK1, PIAS1, SYNCRIP, RALGAPB, XPOT, ACAP2, HAUS3, YWHAB,
WWP1, SARAF, ATXN2L, DMXL1, NAP1L1, ADCY1, SLC38A2, RPL5, TMEFF2, PCDHAC2, ZHX1, NCOA6, PCDH11Y, MED12L, NCOA1, FAT3, GUF1, CHD8, B4GALT6, AKAP6, TEAD1, APPL2, SPECC1L-ADORA2A, MRTFB, FLRT3,
PCDHAC1, ARHGEF9, TMEM263, NOL4, CPSF7, CCNT1, PTP4A1, NLN, PAM, CPSF6, ABI2, MTF1, WASF1, GARNL3, PURB, RARA, ARL5B, CDK13, PPP4R2, NNT, PCDHA6, PELO, BICRAL, MYO1B, HNRNPUL2,
AJAP1, RGS4, OSMR, ASXL1, PCDH11X
